# DNA-binding transcription activator activity, RNA polymerase II-specific

Organism: Saccharomyces cerevisiae S288C
Source: Gene Ontology annotations
Aspect: molecular function
Evidence codes: IBA biological aspect of ancestor; IDA direct assay; IEA electronic annotation; IGI genetic interaction; IMP mutant phenotype; IPI physical interaction

A DNA-binding transcription factor activity that activates or increases transcription of specific gene sets transcribed by RNA polymerase II.

Genes annotated directly (47):
- STP2 (Stp2p): enables, IDA PMID:10648791; IMP PMID:10648791; IDA PMID:19906648; IMP PMID:19906648
- RPN4 (stress-regulated transcription factor RPN4): enables, IDA PMID:10350051
- CRZ1 (DNA-binding transcription factor CRZ1): enables, IDA PMID:11523797; IDA PMID:20412803
- GCR1 (transcription regulator GCR1): enables, IMP PMID:9271107; IDA PMID:9335590
- FZF1 (Fzf1p): enables, IDA PMID:10234785; IMP PMID:10234785
- MBP1 (transcription factor MBP1): enables, IMP PMID:8372350; IBA; IEA
- ECM22 (Ecm22p): enables, IDA PMID:11533229; IMP PMID:16055745; IEA
- UPC2 (Upc2p): enables, IDA PMID:11533229; IMP PMID:16055745; IBA; IEA
- HAP2 (transcription activator HAP2): contributes to, IDA PMID:2832951
- ZNF1 (DNA-binding domain containing protein): enables, IMP PMID:25673751
- AZF1 (Azf1p): enables, IDA PMID:11839825; IMP PMID:11839825
- RDS2 (gluconeogenesis transcription factor RDS2): enables, IMP PMID:17875938
- SWI4 (SBF complex DNA-binding subunit SWI4): enables, IMP PMID:2649246; IMP PMID:8423776; IBA; IEA
- PDR3 (drug-responsive transcription factor PDR3): enables, IMP PMID:8798494; IMP PMID:9428726
- MAC1 (Mac1p): enables, IMP PMID:10887177
- CAT8 (DNA-binding transcription factor CAT8): enables, IDA PMID:14685767
- PIP2 (oleate-activated transcription factor PIP2): contributes to, IDA (part of cellular response to oleic acid; has input POT1; has input CTA1) PMID:10428786; IMP (part of cellular response to oleic acid; has input POT1; has input CTA1) PMID:10428786 | enables, IMP (part of cellular response to oleic acid; has input POX1) PMID:8972187
- PDR1 (drug-responsive transcription factor PDR1): enables, IMP PMID:8798494; IMP PMID:9428726
- LEU3 (leucine-responsive transcriptional regulator LEU3): enables, IDA PMID:1439822
- INO4 (Ino4p): contributes to, IDA PMID:8195172; IMP PMID:8195172
- ARR1 (Arr1p): enables, IDA PMID:18593383; IMP PMID:18593383; IBA
- ABF1 (DNA-binding protein ABF1): enables, IDA PMID:7663308
- PUT3 (Put3p): enables, IMP PMID:8846888
- SKO1 (Sko1p): enables, IDA PMID:12086627; IMP PMID:12086627; IEA
- HAP3 (Hap3p): contributes to, IDA PMID:2832951 | enables, IEA
- FPR1 (peptidylprolyl isomerase FPR1): enables, IMP (part of transcription by RNA polymerase II) PMID:32603360
- FLO8 (pseudo): enables, IDA PMID:10515942
- GCN4 (amino acid starvation-responsive transcription factor GCN4): enables, IMP PMID:16581788; IDA (has input ADE4) PMID:1939099; IDA PMID:19940160; IMP PMID:19940160; 1 more
- REB1 (DNA-binding protein REB1): enables, IDA PMID:2361590
- CBF1 (Cbf1p): enables, IDA PMID:7891681
- STB3 (Stb3p): enables, IMP (part of cellular response to glucose stimulus) PMID:17616518; IBA
- OAF1 (oleate-activated transcription factor OAF1): contributes to, IDA (part of cellular response to oleic acid; has input POT1; has input CTA1) PMID:10428786; IMP (part of cellular response to oleic acid; has input POT1; has input CTA1) PMID:10428786 | enables, IMP (part of cellular response to oleic acid; has input POX1) PMID:8972187
- STP1 (Stp1p): enables, IDA PMID:11212916; IMP PMID:11212916; IDA PMID:19906648; IMP PMID:19906648
- PHO2 (Pho2p): enables, IDA PMID:3303332; IMP PMID:3303332; IDA PMID:7902583; IGI with SWI5 PMID:7902583; 4 more
- CAD1 (Cad1p): enables, IDA PMID:9372930; IBA
- GAT1 (Gat1p): enables, IMP PMID:9106207
- ACA1 (Aca1p): enables, IDA PMID:10825197; IEA
- SIP4 (Sip4p): enables, IDA PMID:14685767
- RGT1 (Rgt1p): enables, IDA PMID:8887670
- MCM1 (transcription factor MCM1): enables, IMP PMID:10594003; IDA PMID:12052870; IDA PMID:9121436
- UGA3 (Uga3p): enables, IDA PMID:21515579
- GAL4 (galactose-responsive transcription factor GAL4): enables, IDA PMID:3080805; IMP PMID:3080805
- TEC1 (Tec1p): enables, IGI with STE12 PMID:16782869; IMP PMID:16782869; IDA PMID:9036858
- INO2 (Ino2p): contributes to, IDA PMID:8195172; IMP PMID:8195172
- HAP1 (Hap1p): enables, IDA PMID:2823123; IMP PMID:2823123; IBA; IEA
- CST6 (Cst6p): enables, IDA PMID:10825197; IEA
- FKH1 (forkhead family transcription factor FKH1): enables, IDA PMID:10894548; IGI with FKH2 PMID:10894548; IDA PMID:11562353; IGI with FKH2 PMID:11562353

Genes annotated directly: enables, IBA (8):
YAP1 MET28 SWI6 XBP1 ROX1 MET4 YAP3 YAR1

Complexes and other annotated entities (1):
- Mating-type MATalpha1-MCM1 complex: enables, IPI PMID:15118075

Identifier: GO:0001228
Synonyms: RNA polymerase II transcription regulatory region sequence-specific DNA binding transcription factor activity involved in positive regulation of transcription; transcriptional activator activity, RNA polymerase II transcription regulatory region sequence-specific DNA binding
Parent terms: is a DNA-binding transcription factor activity, RNA polymerase II-specific; is a DNA-binding transcription activator activity
